Organism: Mus musculus
Source: PathWhiz, Enrichment Map gene sets
Note: members projected from human orthologs

Genes (19):
Mapk8, Foxo1, Shc1, Irs2, Akt1, Hras, Insr, Slc2a4, Pik3cg, Irs1, Map2k2, Grb2, Mapk1, Pik3r6, Map2k1, Ins2, Raf1, Pdpk1, Sos1

Pathway: Insulin Signalling
Identifier: PW000454
